Set: controversies
Species: Homo sapiens
Database: Harmonizome dataset GeneRIF Biological Term Annotations
Set type: biological term
Association: gene-biological term associations from literature-supported statements describing functions of genes
Measurement: association by literature curation

Genes (10):
BAX, ITGA2, PGR, ERBB2, ITGB3, ESR1, GHRL, VCP, CBX5, BAK1
